Organism: Homo sapiens
Source: Harmonizome dataset DISEASES Text-mining Gene-Disease Association Evidence Scores
Set type: disease
Association: gene-disease associations from automated text-mining of biomedical literature
Measurement: association by text-mining

Genes (30):
EXT2, EXT1, EXTL2, EXTL1, EXTL3, GALNT5, UTP15, FAM20B, ETHE1, IHH, MMP12, A4GNT, SDC2, GALNT12, FAXDC2, SDC3, ONECUT3, GCNT4, A4GALT, GCNT1, GPC1, WNT11, CHPF, GCNT2, SCAI,
FES, TRAF3, MGAT5, PTHLH, HPSE

Gene list: hereditary multiple exostoses
An exostosis that has_material_basis_in a mutation on the genes EXT1, EXT2 and EXT3 which results_in multiple bony spurs throughout a child's growth. (Human Disease Ontology, DOID_206)
